# TOX

Organism: Homo sapiens
Source: miEAA, miRTarBase mature

microRNAs (2):
- hsa-miR-223-3p
- hsa-miR-26b-5p
